Gene set: PMC8791933-41598 2022 4817 MOESM4 ESM.xlsx-PAX7 down-Unnamed 1
Species: Homo sapiens
Database: Enrichr library Rummagene signatures
Study: PMC8791933
Set type: gene sets mined from supplementary tables of open-access papers
Resource: https://rummagene.com/

Labelled down (352):
PPP1R14A, GREM2, IFITM2, SLC41A2, ITGA10, TAGLN, AKAP12, ZC3H12A, PRKCA, RORA, SLCO4A1, TIMP3, TAC4, NRP1, DDAH1, FOSL2, LRRC32, TNFSF15, FGF7, TECRL, HSD11B1, TRAF1, TNS1, GPR176, STAT6,
NKAIN2, PLXND1, LHFPL6, ADAP2, DGKG, FXYD5, CD34, CNOT12, USP2, DUSP1, SH3RF2, PRRX2, MGLL, FGF2, SNX7, PTGS1, LRP1, ARSG, NOD1, OAF, NOX4, DCN, PDE7B, RASSF8, ATP1A2,
LRTM1, ATP2B4, CAPG, CLCF1, SMAD7, TTC39B, OSTM1, RAB3B, SORBS1, HTRA1, DISP2, SHROOM3, FGF10, PEAR1, ZSWIM6, TEC, CDH5, ADGRE2, FSTL1, TGFB2, LGALS9C, IGFBP5, ADAMTS12, CCL7, PLXDC1,
NPTX1, SERPINB6, ARRDC3, MRTFA, GNG11, NT5E, LGR6, DCUN1D3, THNSL1, PLS3, SERPINB1, FGF18, SETD7, MGP, OSGIN1, TSPAN17, LAMA5, EMCN, IFITM3, PDIA5, ATP9A, DERL3, IER5, FBLIM1, CRY2,
CCDC80, MAP6, HCK, PALMD, MYLK2, RELT, FABP7, ACTN1, NUP210L, KCNN4, APLN, CPNE2, PDLIM5, CNN1, GFPT2, IL4R, SLC15A1, PLSCR4, UNC13C, TNFRSF1B, LATS2, PGF, CCL2, MYLK, HOXC13,
BHLHE40, TGM2, CSGALNACT1, TMEM150A, TMCC3, IL17RA, TBX18, ZDHHC14, SLCO2A1, MAFK, VDR, NIBAN2, KIAA1671, NYNRIN, PTGES, CDKN2B, SESTD1, CTSD, NKD2, TF, LGALS9, IL36R, INSIG1, MAN1A1, RNF19B,
RAB21, CDKN2A, RBM47, HES1, FGD3, DOK1, CCN4, VAMP8, TNFRSF11B, FHL2, SPSB1, EMILIN2, CD300LB, IGFBP2, PLA2G4A, PPP1R27, ADM, MFAP5, NNMT, SLC1A3, NR4A1, PLET1, ADGRE5, PKP1, NBEAL1,
NDEL1, LOXL3, STEAP2, SMAD6, FBLN2, CREB3, MXRA8, ABCG1, CA13, SLIT3, ARC, SQOR, CCDC9B, TMEM37, NCALD, ITGA11, TM4SF1, CSF1, ADAM12, AMOTL2, GAS6, HSPB7, ANGPTL2, GSTO1, FHL1,
FHDC1, CAMK2A, PORCN, COL1A1, P4HA1, EML1, CACNA1C, CX3CL1, SCAMP5, ANXA3, SLC39A13, SERPINE1, HYAL1, TSLP, SNX18, KISS1R, RASGRP3, LOXL4, B4GALNT3, LOXL1, POR, INHBA, LRIG3, PCSK6, ENTPD1,
UNC5B, ACVRL1, FRK, S100A4, PTGS2, TGFBI, GALNT18, CCL17, ITGAV, BMAL1, NFATC4, MCAM, SAT1, EGR2, RUSC2, SNAI1, MGST2, SNX9, CGNL1, NEDD9, FMNL3, EDN1, ABCC1, P2RY2, ECM1,
GLP1R, MRC2, IRF5, ORAI2, EPHX1, ATP1B1, ACE, NUPR1, MEOX2, FSTL3, LIMK1, NR1D1, CCND1, MGST1, RET, FOXS1, PLIN2, HMOX1, PDE2A, ITGB5, ENDOD1, CTSH, CMKLR1, SLC6A12, PENK,
PDZRN3, ITGA5, COL15A1, MICALL2, KLHDC8A, LGALS9B, ITGB8, COL4A2, EFNB1, STC1, MOXD1, CD248, MB, CCN2, PDE8B, CCN1, LTBP2, IFRD1, FICD, TGFB1I1, SERTAD2, TLL1, HBEGF, EPHB6, PDGFB,
BACE1, AMPD1, FOSB, MYOT, LAD1, LITAF, ACTG2, THBD, VAMP5, MMP14, GDPD5, KIF1A, PLEKHG3, P4HA2, IFNGR2, BDKRB1, PPBP, LIMS2, DPT, FOXF2, TMEM59L, GADD45B, UBE2Q2, EREG, CLDN15,
ENTREP1, RND1, ANKH, PPP1R13L, AEBP1, FNDC3B, STEAP3, GJB3, IGFBP7, TNS2, NUAK1, TBC1D2, RDH10, JAG1, ABTB2, RGS16, FAM20C, BMP1, ITPR1, DDIT4, GSS, TIMP2, TFPI2, PDE3A, NGF,
MSRB3, TTYH1
